Disease: Diamond-Blackfan anemia 9
Species: Mus musculus
Database: Alliance of Genome Resources disease annotations
Description: A Diamond-Blackfan anemia that has material basis in heterozygous mutation in the RPS10 gene on chromosome 6p21.31.
Identifier: DOID:0111884
Synonyms: DBA9; RPS10-related Diamond-Blackfan anemia
Parent terms: is a autosomal dominant disease; is a Diamond-Blackfan anemia
Evidence codes: IEA electronic annotation

Associated genes (1):
- Rps10 (ribosomal protein S10): implicated via orthology, IEA based on RPS10 (Hsa)
